# interleukin-4 receptor activity (GO:0004913)

Organism: Homo sapiens
Source: miEAA, GO Annotations indirect mature

microRNAs (4):
- hsa-miR-2277-3p
- hsa-miR-331-3p
- hsa-miR-4724-5p
- hsa-miR-4780
